negative regulation of synapse assembly
Caenorhabditis elegans, Gene Ontology annotations

Any process that stops, prevents, or reduces the frequency, rate or extent of synapse assembly, the aggregation, arrangement and bonding together of a set of components to form a synapse.

Identifier: GO:0051964
Synonyms: down regulation of synapse assembly; down-regulation of synapse assembly; downregulation of synapse assembly; negative regulation of synapse biogenesis; negative regulation of synaptogenesis
Parent terms: is a negative regulation of nervous system development; is a regulation of synapse assembly; is a negative regulation of cell junction assembly; is a negative regulation of synapse organization
Regulates: negatively regulates synapse assembly
Child terms with annotated genes: negative regulation of presynapse assembly (1)
Aspect: biological process
Evidence codes: IMP mutant phenotype

Genes annotated directly (2):
- cyy-1 (Cyclin-Y): involved in, IMP (happens during larval development; occurs in DD neuron; occurs in ventral body wall muscle) PMID:21609829
- ddi-1 (Protein DDI1 homolog 1): involved in, IMP PMID:21841763

Further genes annotated to more specific terms (1):
gon-1
